# endoplasmic reticulum tubular network organization

Organism: Rattus norvegicus
Source: Gene Ontology annotations
Aspect: biological process
Evidence codes: IBA biological aspect of ancestor; IEA electronic annotation; ISO sequence orthology; ISS sequence or structural similarity

A process that is carried out at the cellular level which results in the assembly, arrangement of constituent parts, or disassembly of the endoplasmic reticulum (ER) tubular network. The ER tubular network is the ER part that that has membranes with high curvature in cross-section.

Genes annotated directly (9):
- Rtn4 (reticulon 4): involved in, ISS; ISO
- Dmtn (dematin actin binding protein): involved in, IEA; ISO
- Lnpk (lunapark, ER junction formation factor): involved in, IEA
- Reep3 (receptor accessory protein 3): involved in, IBA
- Reep4 (receptor accessory protein 4): involved in, IBA
- Rab10 (RAB10, member RAS oncogene family): involved in, ISS; ISO
- Tmem33 (transmembrane protein 33): involved in, IBA
- Reep2 (receptor accessory protein 2): involved in, IBA; IEA; ISO
- Use1 (unconventional SNARE in the ER 1): acts upstream of or within, ISO

Genes annotated directly: involved in, ISO (5):
- Rab18 (RAB18, member RAS oncogene family)
- Reep1 (receptor accessory protein 1)
- Retreg3 (reticulophagy regulator family member 3)
- Rtn3 (reticulon 3)
- Tmem170a (transmembrane protein 170A)

Further genes annotated to more specific terms (7):
Rtn2, Atl2, Zfyve27, Atl3, Rtn1, Atl1, Arl6ip1

Identifier: GO:0071786
Synonyms: endoplasmic reticulum tubular network organisation; ER tubular network organisation; ER tubular network organization
Parent terms: is a endoplasmic reticulum organization
Child terms with annotated genes: endoplasmic reticulum tubular network formation (6); endoplasmic reticulum tubular network maintenance (1); endoplasmic reticulum tubular network membrane organization (8)
